# dGTP catabolic process

Organism: Gallus gallus
Source: Gene Ontology annotations
Aspect: biological process
Evidence codes: IBA biological aspect of ancestor; IEA electronic annotation; ISS sequence or structural similarity

The chemical reactions and pathways resulting in the breakdown of dGTP, guanosine triphosphate.

Genes annotated directly (2):
- NUDT15 (nudix hydrolase 15): involved in, IBA; IEA
- SAMHD1 (SAM and HD domain containing deoxynucleoside triphosphate triphosphohydrolase 1): involved in, ISS; IBA

Identifier: GO:0006203
Synonyms: dGTP breakdown; dGTP catabolism; dGTP degradation
Parent terms: is a purine deoxyribonucleotide catabolic process; is a deoxyribonucleoside triphosphate catabolic process; is a purine deoxyribonucleoside triphosphate catabolic process; is a dGTP metabolic process
